Curated Gene Ontology annotations of one organism
Evidence codes: ISS sequence or structural similarity

mitochondrial inner membrane (cellular component, GO:0005743)
- MT-CYB (Cytochrome b): located in, ISS

Organism: Pteronotus macleayii
